Pathway: cytosolic iron-sulfur cluster protein assembly pathway
Species: Rattus norvegicus
Database: Rat Genome Database Pathway Ontology annotations
Description: The cytosolic iron-sulfur cluster protein assembly pathway is dependent upon the core mitochondrial assembly and export pathways. The pathway is structurally distinct from the mitochondrial system.
Identifier: PW:0002636
Parent terms: is a iron-sulfur cluster protein biogenesis pathway
Evidence codes: ISO sequence orthology

Genes annotated directly (9):
- Nubp1 (NUBP iron-sulfur cluster assembly factor 1): ISO PMID:25245479; ISO PMID:25583461
- Ndor1 (NADPH dependent diflavin oxidoreductase 1): ISO PMID:25245479; ISO PMID:25583461
- Ciao2a (cytosolic iron-sulfur assembly component 2A): ISO PMID:25245479; ISO PMID:25583461
- Nubp2 (NUBP iron-sulfur cluster assembly factor 2): ISO PMID:25245479; ISO PMID:25583461
- Mms19 (MMS19 cytosolic iron-sulfur assembly component): ISO PMID:25245479; ISO PMID:25583461
- Ciao2b (cytosolic iron-sulfur assembly component 2B): ISO PMID:25245479; ISO PMID:25583461
- Ciapin1 (cytokine induced apoptosis inhibitor 1): ISO PMID:25245479; ISO PMID:25583461
- Ciao1 (cytosolic iron-sulfur assembly component 1): ISO PMID:25245479; ISO PMID:25583461
- Ciao3 (cytosolic iron-sulfur assembly component 3): ISO PMID:25245479; ISO PMID:25583461
